Organism: Canis lupus familiaris
Source: Gene Ontology annotations
Aspect: molecular function
Evidence codes: IEA electronic annotation

Genes annotated directly (1):
- PTGDR2: enables, IEA

GO term: prostaglandin J receptor activity
Combining with prostaglandin J (PGJ(2)), a metabolite of prostaglandin D (PGD(2)) to initiate a change in cell activity.
Identifier: GO:0001785
Synonyms: PGJ(2) receptor activity
Parent terms: is a prostaglandin receptor activity
